# hsa-miR-17-5p

Organism: Homo sapiens
Source: Harmonizome dataset MiRTarBase microRNA Targets
Set type: microRNA
Association: target gene-microRNA associations from low-throughput or high-throughput microRNA targeting studies
Measurement: association by data aggregation

Genes (310):
TMEM165, KDM4A, GPR137B, DNAJC27, ZBED3, OPTN, ADARB1, LPIN1, ASNS, HNRNPU, JPT1, MAP3K9, DHX33, REEP5, UBE4A, PBXIP1, TUT1, EIF4G2, CTSA, UBE2S, TNPO3, HTT, H2AC25, TRAP1, ABI2,
MT-ND4, BTN3A1, TRIM44, MKI67, EFHC1, H2AC18, RPL21, PELI1, MNT, PLAG1, FASN, RBL2, HEXIM1, NCOA3, MUC21, MED12, MEF2D, NONO, PPP2R1A, NAP1L1, QARS, SMAD4, IGFBP5, LAS1L, TRRAP,
BMPR2, MYC, PDPK1, MDK, TNFAIP1, PGAM1, RNF145, SYNDIG1, SIRPA, TCEA2, ELP2, GLO1, SLC16A2, MRPL40, GPI, PSD3, GNAS, KANSL1, BCL2, TXLNA, MTRF1L, DCTPP1, RUNDC1, TRIM71, BCL2L11,
EARS2, DEPDC1, ELMO2, CNEP1R1, PCNX1, FBXO28, TGFBR2, SUOX, PTPRO, MT-ATP6, NPAT, AZIN1, ZIK1, KAT2A, RND3, EEF1A1, THBS1, WASL, COX7B, TEFM, AK1, RLF, ATF3, RPS27A, WDR82,
CDKN1A, MEN1, ATP5F1B, SLC25A28, TRA2B, RYR2, KIF1A, STIL, MT-CO2, NUFIP2, EPB41L2, BACE1, E2F3, GAPDH, CPE, ARHGAP10, CETN2, DPYSL2, MTF1, BLVRA, GDF11, NPAS2, TMTC4, DCAF1, MMP2,
COA1, NAGK, TBC1D15, AMD1, LCOR, RAB23, NBR1, ARPC2, IMMT, ICAM1, E2F1, ASPNAT, FTH1, PLEKHM1, GPM6A, ARIH1, PKD2, MTMR3, LAPTM4A, HSP90AA1, PER1, CCDC47, H4C15, TMEM9, FAABTP,
ATRX, TMSB10, ERCC2, SEPTIN2, ASH1L, SON, CCND2, STK11, RNF146, BAZ2A, MOB1B, ARHGEF7, CBL, TUBB4B, CCL1, ZNF689, PTTG1, MUC17, PAIP1, PCGF5, IRAK1, UBE2C, PIGS, RPSA, RALGAPA1,
NAPEPLD, TOB1, DCUN1D4, MAPK9, MORF4L2, TRIM11, RTN3, POGZ, VEGFA, ENPP5, SLC25A3, EIF4G3, SURF4, YES1, ARHGAP5, LSM14A, CEP20, KIF5C, OFD1, TAF9B, PTEN, DCBLD2, SOX4, RTCA, RBM12B,
NOC2L, UQCRFS1, XIAP, SLC60A2, CHTF8, JAK1, CHST14, RPL37, PIK3CA, USP38, CHD4, LARP1, CAP1, ARL9, NOTCH2, FER, FXR2, CPS1, AGO1, TJP1, MBNL1, HBP1, MT-ND2, NUCKS1, UBE3C,
CDIN1, PLXNA1, TNFSF12, PTBP1, TSC2, HUWE1, CPSF1, SIPA1L3, TMED10, TNFRSF10B, MED13, DNMBP, CCT6A, CCND1, GANAB, WAC, ZFYVE26, PDLIM5, TRUB1, EHMT2, SEPTIN11, GDAP1, ZNF507, MFHAS1, CANX,
SMAD3, PLS1, ANKRD27, TCF3, NABP1, ILF3, FAM8A1, ACOT2, RPS15A, PRPF8, FANCA, HSPB2, MYCBP2, RB1, H4C3, HDAC10, ZBTB5, CLPTM1, SELE, PRICKLE1, OGA, SLC35E2B, ZSWIM3, NFAT5, H2AC17,
H3C15, MAP3K12, SMIM15, PPP1R15A, TRIM8, PUDP, MRPS6, APP, RTTN, DAPK3, ERLIN1, APEX1, RBM5, ZNFX1, WEE1, RUNX1, GNB1, COPS3, ZNF598, SLC25A37, ATXN7, EPB41L5, PPP1CA, RBL1, KMT2A,
ZC3H18, RPL7, KCTD7, SH3GLB2, POGK, FBXO31, MAP3K8, SDHA, RAB5B, RMDN1

Link: http://mirtarbase.mbc.nctu.edu.tw/php/detail.php?mirtid=MIRT000256
